Organism: Mus musculus
Source: Gene Ontology annotations
Aspect: biological process
Evidence codes: IEA electronic annotation; IMP mutant phenotype; ISO sequence orthology

Genes annotated directly (8):
- Cd2ap (CD2-associated protein): acts upstream of or within, IMP PMID:26358779
- Cldn5 (claudin 5): involved in, IEA; ISO
- Mfsd2a (MFSD2 lysolipid transporter A, lysophospholipid): acts upstream of or within, IMP (causally upstream of brain development; happens during neonate stage; causally upstream of regulation of dendrite development; happens during neonate stage; causally upstream of regulation of neuron projection arborization) PMID:30074985
- Naglu (alpha-N-acetylglucosaminidase (Sanfilippo disease IIIB)): acts upstream of or within, IMP PMID:21408219
- Slc12a2 (solute carrier family 12, member 2): acts upstream of or within, IMP (part of response to wounding; occurs in primary motor cortex) PMID:28577991
- Slc1a1 (solute carrier family 1 (neuronal/epithelial high affinity glutamate transporter, system Xag), member 1): acts upstream of or within, IMP (part of cellular response to oxidative stress) PMID:25350110
- Tspan12 (tetraspanin 12): acts upstream of or within, IMP PMID:30478038
- Wnk3 (WNK lysine deficient protein kinase 3): acts upstream of or within, IMP PMID:27782176

Genes annotated directly: involved in, ISO (4):
- Bdkrb2 (bradykinin receptor, beta 2)
- Mbp (myelin basic protein)
- Ptgs1 (prostaglandin-endoperoxide synthase 1)
- Ptgs2 (prostaglandin-endoperoxide synthase 2)

Further genes annotated to more specific terms (10):
- Sh3gl2 (SH3-domain GRB2-like 2)
- Abcc8 (ATP-binding cassette, sub-family C member 8)
- Tjp2 (tight junction protein 2)
- Angpt1 (angiopoietin 1)
- Tjp3 (tight junction protein 3)
- Zeb2 (zinc finger E-box binding homeobox 2)
- Tjp1 (tight junction protein 1)
- Ocln (occludin)
- Ifnb1 (interferon beta 1, fibroblast)
- Vegfa (vascular endothelial growth factor A)

GO term: maintenance of blood-brain barrier
Maintaining the structure and function of the blood-brain barrier, thus ensuring specific regulated transport of substances (e.g. macromolecules, small molecules, ions) into the brain, and out of the brain into the blood circulation.
Identifier: GO:0035633
Synonyms: maintenance of BBB; maintenance of blood/brain barrier
Parent terms: is a tissue homeostasis
Child terms with annotated genes: regulation of blood-brain barrier permeability (10)
